Gene set: GOBP_REGULATION_OF_NEUTROPHIL_APOPTOTIC_PROCESS
Species: Homo sapiens
Database: MSigDB 2026.2.Hs, GO biological process
Description: regulation of neutrophil apoptotic process
Exact source: GO:0033029

Members (5):
ANXA1, FCAR, HCAR2, PIK3CB, PIK3CD
